short-rib thoracic dysplasia 13 with or without polydactyly
Rattus norvegicus, Rat Genome Database disease ontology annotations

An asphyxiating thoracic dystrophy that has material basis in homozygous mutation in the CEP120 gene on chromosome 5q23.

Identifier: DOID:0110093
Synonyms: SRTD13
Parent terms: is a asphyxiating thoracic dystrophy; is a autosomal recessive disease
Evidence codes: ISO sequence orthology

Genes annotated directly (1):
- Cep120 (centrosomal protein 120): ISO from OMIM; ISO from ClinVar PMID:16199547
